# ZNF676 human tf ARCHS4 coexpression

Organism: Homo sapiens
Source: Enrichr library ARCHS4 TFs Coexp
Set type: genes whose expression correlates most with the named gene across public RNA-seq samples
Resource: http://amp.pharm.mssm.edu/archs4

Genes (299):
CDK7, MRPS23, ZNF420, ASH2L, LYPLA1P3, UPP1, UTP14A, ARFGEF1, PRAMEF4, RP11-709A23.2, PKD1L3, ZNF273, PDCL3, RP11-807H22.6, ALPG, PSMG2, TET1, ESRP1, OCLN, TRIM60, ZNF679, RSL1D1, TRIML1, ABHD12B, NIF3L1,
GIP, ZNF479, UTF1, KHDC3L, SIAH1, YWHAQP6, RP11-1217F2.22, CSE1L, RP11-277E18.2, TFCP2, CCDC126, CEBPZ, VENTX, RP11-466G12.2, DCTN5, GLDC, PRAMEF11, CTB-25J19.1, RPL7, HNRNPCL4, FGF4, ABRAXAS1, MTND4P32, TRIM53AP, AC136612.1,
ATG5, DPPA5, DPPA3, BEND4, RP11-91P24.3, TPRX1, DPPA4, CH507-9B2.2, HNRNPCL2, RP11-257K9.8, RP5-1099C19.2, NANOGP1, PRDX1, PRAMEF22, AL135745.1, ZNF525, DDX43, RP11-561N12.2, ZNF415, TBC1D23, SNAI1P1, MBD3L2, ARHGAP42, AC078899.3, PDCL2,
RP11-341D18.2, BRDT, RP11-236P24.1, ZNF98, PRAMEF5, EIF1AD, TAS1R1, SLC25A31, ZYG11A, GPHA2, TPTE, POTEB3, ATP8B5P, EXOSC7, GPBP1, RP11-126O22.1, CENPA, ZSCAN5B, PRAMEF15, SENP2, SPIC, ANHX, PRAMEF19, MAJIN, DCPH1,
CCNB1, ZNF560, PRAMEF27, RPL7P24, ZNF723, GTSF1, HUS1, CPEB1, ZNF597, SSX2, ZNF99, NOP58, NANOGP8, LARP1B, MRS2, KPNA6, FAM133A, FOXI3, PHKA1, DCAF4L2, FAM151A, TVP23B, MATR3, RP3-399J4.4, ZNF280A,
RBPMS2, HYAL4, THAP6, SSX2B, TSPYL1, RP11-544M22.13, TENT5B, UBAP2, PRDM14, PRAMEF26, SALL4, NAA11, SRSF9P1, ZNF728, PATJ, SETD6, GLYATL1P1, HERC5, DERL2, ZNF735, DNMT3L, CYP2S1, ZNF736, RP11-554D14.4, TRIM60P18,
WDHD1, MAEL, SLC25A34, CCNE1, GDF3, ARB2A, RNF17, NLRP7, PRAMEF17, CDHR1, KHDC1P1, SPMIP9, AURKC, DUXA, VSIG10, PRAMEF25, RBBP5, ZFP42, ATG3, HDGFL1, ATP1B3P1, ZNF486, POU5F1, KHDC1L, TAF13,
OR3A2, PDPN, HNRNPCL3, HHLA1, AGBL4, PTEN, LUZP4, NUBPL, KLHL18, ATG9B, KLF17, DAZL, DZIP3, RP11-193H5.7, ZNF257, CTSV, ZNF57, ZNF534, ZNF732, BRWD3, TFDP3, ZNF208, TCP1, RP11-1084J3.3, RPS3P1,
USP40, CRBN, TPTE2P5, VN1R87P, ZNF726, TEAD4, HORMAD1, BNIP3P16, TRIM75, C1DP2, RP11-402P6.15, SOX15, SYCP3, FOXR1, CCDC117, ENPP5, APELA, ZNF849P, RBMY1A1, RP11-578F21.2, PRAMEF6, KAT14, DCAF4L1, FRAT2, PRAMEF18,
APTX, ZSCAN4, AC073333.1, CCDC150P1, PRAMEF12, SMIM8, ZNF776, ARGFX, TENT5A, PRAMEF20, ACSM1, REST, KCNA5, TRIML2, GXYLT2, BECN2, DDX4, F11R, NANOG, DMRT1, DPRX, DUXB, SDCBPP1, RAB15, KLRG2,
RBM46, USP28, RP11-432M8.17, ZNF850, C13orf42, AP1M2, FAM162B, ZNF727, ZNF626, WEE1, RFPL4B, AC017081.3, HNRNPCL1, AC008810.1, DNAJC15, SLC30A8, RP11-88I21.1, PPP1R14BP2, ZIM3, RP11-471L13.3, DPPA3P2, SNX16, SNRNP40, BIK, KLF11,
CTD-2540L5.9, SCG5, TPRX2, CCT4, DPPA2, ZNF93, MAPRE1, RP13-492C18.2, EPB41L5, PIWIL2, GUSBP6, RP11-265D19.6, AL590762.7, MTA3, GNRHR, KRASP1, NLRP2, AC017081.1, RP11-144C15.1, PSORS1C2, UBE2W, RCBTB1, SEC63, BX842568.2
